# sodium:proton antiporter activity

Organism: Schizosaccharomyces pombe
Source: Gene Ontology annotations
Aspect: molecular function
Evidence codes: EXP inferred from experiment; IBA biological aspect of ancestor; IDA direct assay; IEA electronic annotation; IMP mutant phenotype

Enables the transfer of a solute or solutes from one side of a membrane to the other according to the reaction: Na+(out) + H+(in) = Na+(in) + H+(out).

Genes annotated directly (3):
- sod22 (plasma membrane sodium ion/proton antiporter Sod22): enables, IEA; IBA
- nhe1 (plasma membrane/prospore membrane sodium ion/proton antiporter Nhe1/Sod2): enables, IMP PMID:1314171; IMP PMID:14674689; IDA PMID:18629612; IMP PMID:9094438; 3 more
- SPOM_SPAC15A10.06 (CPA1 sodium ion/proton antiporter): enables, IEA; IBA

Identifier: GO:0015385
Synonyms: sodium/hydrogen antiporter activity; sodium:hydrogen antiporter activity; sodium:hydrogen exchange activity; sodium:hydrogen exchanger
Parent terms: is a sodium ion transmembrane transporter activity; is a metal cation:proton antiporter activity
